Disease: Massive Hepatic Necrosis
Species: Homo sapiens
Database: Rat Genome Database disease ontology annotations
Description: Extensive and rapid death of parenchymal cells in the LIVER, often due to exposure to toxic materials. It is characterized by a soft, flabby, yellow-brown wrinkled, and shrunken liver. It was called 'acute yellow atrophy'.
Identifier: DOID:9004707
Synonyms: Acute Yellow Atrophies; Acute Yellow Atrophy; Acute Yellow Atrophy of Liver
Parent terms: is a Acute Liver Failure
Evidence codes: EXP inferred from experiment

Genes annotated directly (2):
- PANX1 (pannexin 1): EXP from CTD PMID:29246445
- PRKDC (protein kinase, DNA-activated, catalytic subunit): EXP from CTD PMID:21224054
